Organism: Xenopus laevis
Source: Alliance of Genome Resources disease annotations
Evidence codes: IEA electronic annotation

Associated genes (2):
- ripk1.S (receptor interacting serine/threonine kinase 1 S homeolog): implicated via orthology, IEA based on RIPK1 (Hsa)
- ripk1.L (receptor interacting serine/threonine kinase 1 L homeolog): implicated via orthology, IEA based on RIPK1 (Hsa)

Disease: immunodeficiency 57
A primary immunodeficiency disease characterized by recurrent infections starting in the first year of life, lymphopenia, altered production of various cytokines, inflammatory polyarthritis, and chronic active inflammation of the digestive tract that has material basis in homozygous or compound heterozygous mutation in the RIPK1 gene on chromosome 6p25.2.
Identifier: DOID:0111952
Synonyms: IMD57; immune dysregulation-inflammatory bowel disease-arthritis-recurrent infections-lymphopenia syndrome; immune dysregulation-inflammatory bowel disease-arthritis-recurrent infections syndrome; immunodeficiency 57 with autoinflammation
Parent terms: is a autosomal recessive disease; is a primary immunodeficiency disease
